Organism: Homo sapiens
Source: Harmonizome dataset GO Molecular Function Annotations 2023
Set type: molecular function
Association: gene-molecular function associations from curated gene annotations
Measurement: association by literature curation

Genes (54):
BEST1, CLDN4, CCT8L2, BSND, CFTR, GABRB2, TTYH3, ANO9, APOL1, ANO7, CLCC1, GLRA1, CLCN7, SLC26A9, CLCA1, CLIC2, CLIC1, ANO3, ANO8, LRRC8D, CLIC4, ANO2, SLC17A7, SLC17A3, SLC1A4,
GPHRB, CLCA4, FXYD1, CLCN4, VDAC2, CLCN3, VDAC1, VDAC3, ANO10, TTYH1, GLRA2, LRRC8B, FXYD3, ANO5, CLIC3, LRRC8E, ANO1, GPHRA, GLRA3, SLC17A6, LRRC8C, SLC26A8, LRRC8A, SLC26A7, CLCA2,
ANO6, GABRG2, BEST2, SLC17A8

Set: monoatomic anion channel activity
Catalysis of the energy-independent passage of anions across a lipid bilayer down a concentration gradient. (Gene Ontology, GO_0005253)
Link: http://amigo.geneontology.org/amigo/term/GO:0005253
